Acute myelomonocytic leukemia
Homo sapiens, Enrichr library Rare Diseases GeneRIF Gene Lists

Set type: genes associated with a disease
Resource: https://www.ncbi.nlm.nih.gov/gene/about-generif

Genes (188):
ABCB1, ABL1, ADAM17, ADIPOQ, AFDN, AFF1, AHSG, AHSP, ALK, ANG, ANPEP, ANXA2, ASXL1, BCL11A, BCL2, BCOR, BCORL1, BCR, BEX2, BIRC5, BMI1, BRAF, CALR, CBFB, CBL,
CCDC26, CCND1, CD14, CD163, CD19, CD2, CD22, CD274, CD33, CD34, CD38, CDKN2A, CDKN2B, CEACAM6, CEBPA, CEBPE, CFLAR, CLEC12A, CREB1, CSF3R, CTLA4, CTNNB1, CXCL10, CXCR4, CYBB,
DDR1, DNMT3A, DOK1, DOK2, DRC9, EIF4G2, ELL, ERG, ETV6, EZH2, FANCL, FGFR1, FLT3, FUS, FUT4, GATA2, GFI1B, GRAP2, H19, H2AX, HAVCR2, HLA-C, HOXD11, HRAS, HSPB1,
IDH1, IDH2, IGF1R, IGF2, IL10, JAK2, KAT6A, KDM6A, KIT, KLF4, KLRK1, KMT2A, KNL1, KRAS, LEPQTL1, LTA, MAPK1, MAPK3, MAPK8, MECOM, MET, MIR139, MIR155, MIR199B, MIR223,
MIR34B, MLF1, MLLT10, MLLT3, MLLT6, MMP9, MN1, MNDA, MPL, MS4A1, MYB, MYC, MYH10, MYH11, NACA, NBAS, NCR1, NCR2, NCR3, NDRG1, NDRG2, NF1, NME1, NPM1, NRAS,
NRP1, NRP2, NUP98, PARP1, PDCD1, PDCD1LG2, PDPK1, PECAM1, PIK3CA, PIR, PLAUR, PML, PODXL, PRDM16, PRKAA1, PRKAA2, PTPN11, PTPN6, PTPRO, RAF1, RANBP2, RARA, RASA1, RIT1, RPS6KB1,
RRAS, RUNX1, RUNX1T1, SEPTIN6, SEPTIN9, SETBP1, SF3B1, SIGLEC5, SIGLEC7, SIGLEC9, SMG1, SPI1, SRSF2, SUZ12, TAL1, TCL1A, TERT, TET1, TET2, TET3, TFRC, TLR2, TLR4, TNF, TNFSF10,
TNK2, TP53, TP53BP1, TRIM33, U2AF1, ULBP1, ULBP2, VEGFA, WIF1, WNT11, WT1, XIAP, ZMYM2
